Organism: Homo sapiens
Source: Probes & Drugs

Targets (5):
- OPRL1 (opioid related nociceptin receptor 1): inhibitor; cellular pActivity 5.67
- OPRM1 (opioid receptor mu 1): inhibitor; biochemical pActivity 9.96
- SCN1A (sodium voltage-gated channel alpha subunit 1): biochemical pActivity 6.55
- SCN2A (sodium voltage-gated channel alpha subunit 2): biochemical pActivity 6.55
- SCN3A (sodium voltage-gated channel alpha subunit 3): biochemical pActivity 6.55

Compound: FLUPERAMIDE
